Organism: Homo sapiens
Source: Enrichr library PFOCR Pathways 2023
Set type: genes read from a pathway figure of a published paper
Resource: https://pfocr.wikipathways.org/

Genes (9):
IRAK2, TLR4, SIGIRR, TOLLIP, IL4, JUN, FOS, CD14, TRAF6

Set: PMC4151153 F2
Study: PMC4151153
